Disease: dyschromatosis, ichthyosis, deafness, and atopic disease
Species: Mus musculus
Database: Alliance of Genome Resources disease annotations
Description: A syndrome characterized by generalized hyperpigmentation with hypopigmented spots, ichthyosis, sensorineural hearing loss, atopic dermatitis, asthma, and allergic rhinitis that has material basis in compound heterozygous mutation in the OSBPL2 gene on chromosome 20q13.
Identifier: DOID:0070723
Synonyms: DIDA
Parent terms: is a autosomal recessive disease; is a syndrome
Evidence codes: IEA electronic annotation

Associated genes (1):
- Osbpl2 (oxysterol binding protein-like 2): implicated via orthology, IEA based on OSBPL2 (Hsa)
